Organism: Homo sapiens
Source: Harmonizome dataset CTD Gene-Chemical Interactions
Set type: chemical
Association: gene-chemical associations by manual literature curation
Measurement: association by literature curation

Genes (121):
EGFR ENOX2 CDKN1A CDKN2A TERF2 MAPK3 AKT1 IGF1R CYP19A1 MET AHR MAPK14 GSK3A F2 CXCL8 LCAT CTSD RARB STAT3 EGF CXCL1 CYP1A1 AGER MAPK9 HGF
ADM POR CASP9 ADGRE1 NFE2L2 DIABLO CDK6 DNMT1 IL1B SIRT1 TERT HMOX1 IFNG MMP2 APAF1 PLD2 MYC APP CDK4 BCL2 TP53 ACTA2 CYP7A1 TGFB1 DRD2
MMP13 JAK3 CTSB CCND1 GUSB NOS2 BDNF BCL2L1 COL3A1 MCL1 CCNG1 ABCC4 TNF MMP9 GSTM2 CYCS MAPK1 ABCA1 MAPKAPK5 MLH1 IL2 AIFM1 PDGFRB CYP1A2 SMN2
FOS PPARGC1A HIF1A DYRK1A PLD1 GLI1 RELA IL5 SOD2 NR1H4 ODC1 SLC10A1 PTGS2 CRP CYP2E1 CASP3 BAX ABCC2 IL6 PTK2 CCL2 MMP7 COMT ARNT ANO6
JUN GSK3B ABCB1 HRAS CYP3A4 F3 MGST1 PARP1 NFKBIA MAPK8 RB1 CTNNB1 ANO1 DDIT3 CEBPA CAT ABCG2 PPP1CA VEGFA PECAM1 KDR

Gene set: epigallocatechin gallate
Link: http://ctdbase.org/detail.go?type=chem&acc=C045651
